ZNF843 (zinc finger protein 843)
Homo sapiens, ChEA3 tissue library, innate immunity

Content: genes co-expressed with the factor in samples of this tissue

Co-expressed genes (300):
MYO3B CYP1A2 OPRD1 AC008132.13 NOS1 EFCAB3 SLC19A4P CATSPERG ZNF321P RP11-583F2.1 TCF23 ZNF716 RP11-58E21.1 PTPN3 GPR83 CDH7 SEC14L6 IZUMO1 PDE4C AL023875.1 ZFP42 PROM2 FAM221A GSTT4 RP11-231P20.2
TMPRSS3 PLIN5 TTLL9 UNC13C EPPK1 RP11-307A17.2 DENND2C TRIM58 EFCAB11 TSSC2 MYH7B FBXL18 MARVELD2 KCNG4 ADGRF1 TYRO3 H2BC26 PCDHB11 FAM153B RP11-586D19.1 GREB1 DSG3 PSMD10P2 AL354828.2 LIPC
PDE11A NXNL2 CNR2 TMC7 RP11-624J6.2 CA5A MDS2 AOPEP PKD1L2 ZNF829 TAC4 P2RX5-TAX1BP3 TSPAN10 ZNF383 GALR1 MANSC1 HSD17B2 SPATA4 TRPM6 MOGAT3 TMEM116 GNB5 SPINK9 ZNF850 FOXL2NB
PRDM14 POTEI CFAP97D1 KIF6 ZNF396 CA5B LCTL STMND1 WDR31 C6orf141 CTD-2521M24.4 RASSF6 CA6 ZNF774 GRHL2 RDH16 TRIM72 SLC1A6 CCDC198 SLC26A4 ACOXL SCRG1 CFAP221 SACK1F ANKRD45
STK31 ZIK1P1 GTF2IP7 LHFPL5 PLPP2 CTD-2554C21.2 ADGRD2 A2ML1 WFDC1 RP1-130L23.1 GLIPR1L2 TMEM105 WTIP HERC2P8 XKR5 RP11-809N15.3 CLEC4M MPLKIP TRPV3 TMEM17 MCF2L2 RHD ZNF483 ZNF490 C4orf36
STRC DLEU1 PCDH11X ZNF440 GCNT3 SLC25A45 KIAA2012 ZNF835 GGT6 ALG14 AACS NANOG WDR93 HERC2P5 SLC36A2 RASEF LRRC74B EYS TOGARAM2 FUT1 ZNF826P AL138479.3 XPNPEP3 ZNF493 AC083899.1
KLRD1 IGHVII-28-2 MIXL1 RP11-153I24.5 ADGRG2 MGAT4C BSND CCDC169 ATP5F1AP10 SAG AC073333.1 CYP4F8 SLC22A2 ELAPOR1 ZYG11A RP11-451G4.2 USHBP1 SLC27A5 C6orf132 SLC35D4 RP11-111M22.2 MTND2P12 KCNA7 PCDHB1 TMEM78
C2orf81 ARL17A RP11-231P20.6 RPS6KA5 GPLD1 RP11-2I17.1 ZNF891 POLN RP5-994D16.11 IYD AC016712.1 ZBTB8B CLEC3A RP11-762H8.2 LRAT C4BPB SPIRE2 GNRHR2 CRPPA FLT3LG RP11-154D6.2 CRX MRPS17P1 BHMT AP003068.18
CCDC38 ZNF665 GYG2P1 ROCK1P1 NOX5 CYP3A5 DDX50P1 BCL2L15 GRM6 CNTNAP5 PGM5P2 UGT2B15 CASP16P AARD SHROOM4 TPH2 AC010287.1 GTF2IRD2 RP11-428G5.7 PLG ACSBG1 LYPD5 SFXN2 ZNF765 AMD1P4
ZNF426 HTN3 TINAGL1 KIR3DX1 HYKK NPFFR1 CFAP92 ZNF556 ZNF273 CCL16 CLDN4 SLC15A1 DNAJC22 CNKSR3 CTRC TPD52L1 RP1L1 CCDC158 AC073065.3 KCNJ6 ZNF554 OR7D2 PDZD7 VWC2 ANGPT2
EVPL AGMO CFAP74 KCNE4 PRDM5 MAGIX ZNHIT3 GADL1 GDPGP1 DEPDC4 GSG1 WBP2NL ORC4 COL28A1 TFAP4 MORN3 ATP1A4 SLC2A11 RP11-749H20.3 ZBTB8A TRIM73 PCBD2 LRRC74BNL PTGES3L ZNF793
PRKN CCDC27 HINFP FAM74A4 TTC16 LGSN BTBD7P1 ANKS4B XKR9 CTD-2206N4.5 ATP10B PNLIPRP1 ZNF492 RP3-499B10.3 HERC2P3 DAPK2 RPL7P41 CTB-147N14.7 ZNF527 SRARP FAM228B MMS22L HOATZ RIPOR2 NEK5
